Organism: Xenopus tropicalis
Source: Gene Ontology annotations
Aspect: molecular function
Evidence codes: IBA biological aspect of ancestor; IEA electronic annotation

Genes annotated directly (2):
- LOC100491693 (uncharacterized LOC100491693): enables, IBA
- tirap: enables, IEA; IBA

GO term: Toll-like receptor 4 binding
Binding to a Toll-like 4 protein, a pattern recognition receptor that binds bacterial lipopolysaccharide (LPS) to initiate an innate immune response.
Identifier: GO:0035662
Synonyms: TLR4 binding
Parent terms: is a Toll-like receptor binding
